NDUFA1
Homo sapiens, Harmonizome dataset Pathway Commons Protein-Protein Interactions

NADH dehydrogenase (ubiquinone) 1 alpha subcomplex, 1, 7.5kDa. The human NDUFA1 gene codes for an essential component of complex I of the respiratory chain, which transfers electrons from NADH to ubiquinone. It has been noted that the N-terminal hydrophobic domain has the potential to be folded into an alpha-helix spanning the inner mitochondrial membrane with a C-terminal hydrophilic domain interacting with globular subunits of complex I. The highly conserved two-domain structure suggests that this feature is critical for the protein function and might act as an anchor for the NADH:ubiquinone oxidoreductase complex at the inner mitochondrial membrane. However, the NDUFA1 peptide is one of about 31 components of the "hydrophobic protein" (HP) fraction of complex I which is involved in proton translocation. Thus the NDUFA1 peptide may also participate in that function. [provided by RefSeq, Jul 2008] (NCBI Entrez Gene Database, 4694)

Link: http://www.ncbi.nlm.nih.gov/gene/4694
Set type: interacting protein
Association: protein-protein associations from low-throughput or high-throughput protein-protein interaction data
Measurement: association by data aggregation

Genes (8):
- GOLGB1 (golgin B1)
- HNF4A (hepatocyte nuclear factor 4 alpha)
- MAX (MYC associated transcriptional regulator X)
- MYC (MYC proto-oncogene, bHLH transcription factor)
- SMURF2 (SMAD specific E3 ubiquitin protein ligase 2)
- TAF1 (TATA-box binding protein associated factor 1)
- TRIM63 (tripartite motif containing 63)
- UBC (ubiquitin C)
